Organism: Drosophila melanogaster
Source: Gene Ontology annotations
Aspect: biological process
Evidence codes: IBA biological aspect of ancestor

Genes annotated directly (2):
- Arc42 (Activator-recruited cofactor subunit 42): involved in, IBA
- CG4860 (uncharacterized protein): involved in, IBA

GO term: butyrate catabolic process
The chemical reactions and pathways resulting in the breakdown of butyrate, the anion of butyric acid.
Identifier: GO:0046359
Synonyms: butanoic acid breakdown; butanoic acid catabolic process; butanoic acid catabolism; butanoic acid degradation; butyrate breakdown; butyrate catabolism
Parent terms: is a butyrate metabolic process; is a short-chain fatty acid catabolic process
